HAUS augmin like complex  (HAUS)
Homo sapiens, HGNC gene groups

References: PMID:19427217.

Identifier: HGNC group 581

Members (8):
HAUS1, HAUS2, HAUS3, HAUS4, HAUS5, HAUS6, HAUS7, HAUS8
